Organism: Homo sapiens
Source: ChEA3 tissue library, circulatory
Content: genes co-expressed with the factor in samples of this tissue

Co-expressed genes (300):
FUNDC1, CDADC1, MRPS9, GGCT, RPL26L1, CENPS, TXNL1, DNAJC19, METTL5, COX14, SSBP1, MKKS, HAUS7, CENPS-CORT, NDUFA2, POLR2F, RPP40, RP4-756H11.5, NDUFS4, LACTB2, TCEAL1, EBAG9, TAF12, NACA, MRPL27,
IDNK, PSMA3, TSFM, CCDC34, DNAJC8, LAMTOR4, MRPL13, MRPL51, PARK7, CNBP, CEP15, COX6C, MDP1, MRPL14, TATDN1, LIPT1, ZNF684, WDR53, SARNP, TIMM21, KGD4, EIF2B3, TMEM242, MTCP1, MAGOHB,
ZFAND2B, IFT43, EFCAB7, MRPL21, ZHX1-C8orf76, AMZ2P1, HSBP1, PYM1, TIMM10, TMEM216, RTN4IP1, SUB1, ANAPC11, RP13-512J5.1, CWC27, PIGC, INTS12, KBTBD3, ROMO1, MRPL40, RPF2, PSMA5, COA3, THYN1, EXOSC8,
TRAPPC2L, MED30, NGDN, UTP11, NDUFS6, CZIB, CISD2, TCEAL4, TATDN3, LAGE3, APOO, TASP1, MRPL36, BSCL2, DDX19B, TMEM53, ARL3, POLR2I, PRSS16, COX4I1, METTL1, ISCU, BEX5, CHKA, PBDC1,
UXT, PDRG1, RPLP1P6, NFU1, RPL12P14, HMCES, ATPAF2, GTF2F2, SVBP, TRMO, NOP16, DTNBP1, TIMM9, DRC5, NDUFB10, FAHD2CP, VCF2, MRPS35, SLC39A4, NIF3L1, CHCHD6, BRMS1L, TFB2M, MRPS15, MED7,
MRPS18B, C11orf98, RP11-49K24.6, SNRNP35, ATP5MG, HSBP1L1, CGRRF1, TREX2, COQ3, PIGBOS1, MRPL2, NDUFAF2, PHPT1, S100A6, KRTCAP2, C6orf52, DRC4, NSA2, BNIP1, CD40, NEDD8-MDP1, PRR13, C2orf76, CHCHD5, TMEM14B,
ATP2A1, CDK5RAP1, MRPL53, NDUFS5, ACAT2, APTX, EXOSC5, SSC4D, EXOSC7, RPS15, RBMX2, SRR, MRPS7, SERF1B, FBXO4, GHITM, TRMT61B, METTL18, ZC3HC1, NOL12, BRIX1, VBP1, NR1H3, CHCHD3, ZCRB1,
MEAF6, ZP3, MRPS18A, SFXN4, PFDN4, ITFG2, SNW1, IFTAP, SDHB, RP11-298I3.5, TRMT6, ALKBH2, ATP5F1E, RAMACL, HSF2, PSMA4, TMEM126B, CCDC12, HAUS1, RPL7, RAE1, ANAPC10, MRPL39, DCPS, PSMD7,
HINT2, TTC32, STK32C, DYNLRB1, TRMT112, DPM1, MRPS17, RNF39, BUD31, C16orf46, TSR2, NUDT7, GNL2, DUSP12, NDUFA8, ATP5PO, SRP14, DHDH, TTF1, EBP, B9D1, BCL7B, PSMA2, LSM3, CFAP57,
SMKR1, RP11-108M9.5, ZACN, TMEM18, SNRPC, RBM8A, NPFF, NUDT5, TPRKB, SNU13, POLR2J, PEMT, APIP, PSMC5, SYNJ2BP-COX16, STRA13, NDUFC2, PAFAH1B3, RPL13AP25, ERG28, MT1M, RGS20, POLR3GL, DHRS7B, LAS1L,
TIMM8A, PRIMPOL, VPS28, SNRPA1, SAMD15, PIN4, CFAP20, FRG1, CTNNBL1, POP5, PHKG2, SNRPB2, DRC10, DCAF13, MRM2, SPA17, TMEM11, METTL23, CDK11B, TXNL4B, EBI3, FAM86JP, ACP1, RP11-326A19.5, CLDN22,
TSGA10, MCUR1, HNRNPA1P16, RP11-62J1.3, FBXO36, TRMT10C, RIDA, SGF29, SNRPD2, MRPS33, ZCCHC17, NBDY, NRM, VPS29, TAF1A, PQBP1, MRPS31, CENPW, PRKRIP1, ATP5MJ, UPF3B, SOD1, CHMP2A, CHCHD1, PGBD3

Transcription factor: SNAPC5 (small nuclear RNA activating complex polypeptide 5)
